Organism: Homo sapiens
Source: Harmonizome dataset DisGeNET Gene-Disease Associations
Set type: disease
Association: gene-disease associations curated from genetic association studies
Measurement: genetic association by data aggregation from genome-wide association and other genetic association studies

Genes (28):
BCL2 BCL6 BORCS8-MEF2B CCND1 CXCL9 EPHB2 ETFA EZH2 ICAM1 JCHAIN KRT20 MAPK1 MEF2B MME MS4A1 MT2A MUC1 MYC NOS1 NOS2 PDCD1LG2 POU2F2 REL SDC1 SLC22A2
STAT3 TNFRSF8 TXN

Gene list: T-Cell/Histiocyte Rich Large B-Cell Lymphoma
Link: https://www.disgenet.org/browser/0/1/0/C1321547
